ITPKC (Homo sapiens): relations recorded in curated interaction databases

ITPKC interacts with APBB1 (IntAct) [PMID 24284412]; AURKA (IntAct/BioGRID) [PMID 26186194, 28514442, 33961781]; CCDC71 (BioGRID) [PMID 33961781]; CFAP184 (BioGRID) [PMID 33961781]; COQ3 (BioGRID) [PMID 33961781]; CUL3 (BioGRID) [PMID 35563538]; EGLN3 (BioGRID) [PMID 26972000]; ERP44 (IntAct/BioGRID) [PMID 28514442, 33961781]; NPAS1 (BioGRID) [PMID 33961781]; OR2A4 (BioGRID) [PMID 33961781]; PIP (BioGRID) [PMID 33961781]; PPP3CC (BioGRID) [PMID 21988832]; RAMP1 (BioGRID) [PMID 33961781]; RARRES1 (BioGRID) [PMID 33961781]; SSUH2 (BioGRID) [PMID 33961781]; STX17 (BioGRID) [PMID 33961781]; TP53 (BioGRID) [PMID 23443559]; VHL (BioGRID) [PMID 35205757].